Organism: Rattus norvegicus
Source: Alliance of Genome Resources disease annotations
Evidence codes: IEA electronic annotation

Associated genes (6):
- Dcdc2a (doublecortin domain containing 2a): implicated via orthology, IEA based on DCDC2 (Hsa)
- Dclk1 (doublecortin-like kinase 1): implicated via orthology, IEA based on zyg-8 (Cel)
- Dclk2 (doublecortin-like kinase 2): implicated via orthology, IEA based on zyg-8 (Cel)
- Dnaaf4 (dynein axonemal assembly factor 4): implicated via orthology, IEA based on DNAAF4 (Hsa)
- Drd4 (dopamine receptor D4): implicated via orthology, IEA based on DRD4 (Hsa)
- Foxp2 (forkhead box P2): implicated via orthology, IEA based on FOXP2 (Hsa)

Further genes annotated to more specific terms (2):
- Orai1 (ORAI calcium release-activated calcium modulator 1)
- Stim1 (stromal interaction molecule 1)

Disease: dyslexia
A reading disorder resulting from a developmental reading disability involving the inability to process graphic symbols resulting in impairment of reading ability.
Identifier: DOID:4428
Synonyms: Developmental Dyslexia; developmental dyslexias; developmental reading disabilities; Developmental Reading Disability; Developmental Reading Disorder; developmental reading disorders
Parent terms: is a reading disorder; is a language disorder
Child terms with annotated genes: Stormorken syndrome (2)
